Phenotype: increased histone H3-K9 dimethylation at centromere during vegetative growth
Species: Schizosaccharomyces pombe
Database: PomBase single-locus phenotype annotations
Description: A cellular process phenotype observed in the vegetative growth phase of the life cycle in which the dimethylation of lysine at position 9 of histone H3 in centromeric regions occurs to a greater extent than normal.
Identifier: FYPO:0000874
Synonyms: increased centromeric histone H3-K9 dimethylation during vegetative growth; increased histone H3 K9 dimethylation at centromere during vegetative growth; increased histone H3K9 dimethylation at centromere during vegetative growth; increased histone H3K9me2 at centromere during vegetative growth; increased histone lysine H3 K9 dimethylation at centromere during vegetative growth
Parent terms: is a abnormal histone H3-K9 dimethylation at centromere during vegetative growth; is a increased histone H3-K9 dimethylation during vegetative growth
Child terms with annotated genes: increased histone H3-K9 dimethylation at centromere inner repeat during vegetative growth (4); increased histone H3-K9 dimethylation at centromere outer repeat during vegetative growth (11)

Genes whose perturbation gives this phenotype (3):
- clr4 (histone lysine H3-K9 methyltransferase (Suv39) Clr4): clr4-I418P (amino_acid_mutation, Not assayed or wild type, Chromatin immunoprecipitation experiment) PMID:28682306; clr4-F449Y (amino_acid_mutation, Not assayed or wild type, Chromatin immunoprecipitation experiment) PMID:28682306
- dbl2 (DNA recombination protein Dbl2): dbl2delta (deletion, Chromatin immunoprecipitation experiment) PMID:33511417
- lid2 (Lid2 complex histone demethylase subunit Lid2): lid2+ (wild_type, Overexpression, Chromatin immunoprecipitation experiment) PMID:18957202

Further genes annotated to more specific terms (11):
lsd2 leo1 alp13 epe1 abo1 eri1 lsd1 mlo3 msc1 lnp1 clr6
